positive regulation of cell adhesion involved in sprouting angiogenesis (GO:0106090)
Homo sapiens, miEAA, GO Annotations mature

microRNAs (1):
hsa-miR-27b-3p
